Organism: Aspergillus nidulans FGSC A4
Source: Gene Ontology annotations
Aspect: molecular function
Evidence codes: IBA biological aspect of ancestor; IEA electronic annotation

Genes annotated directly (3):
- ANIA_01333 (protein tctexA): enables, IBA
- nudA: enables, IBA; IEA
- nudG: enables, IBA

GO term: dynein intermediate chain binding
Binding to an intermediate chain of the dynein complex.
Identifier: GO:0045505
Parent terms: is a protein binding
